# PMC10183247-10020 2023 652 MOESM8 ESM.xlsx-Growth-suppressing-genes-Down-regulation Genes

Organism: Homo sapiens
Source: Enrichr library Rummagene signatures
Set type: gene sets mined from supplementary tables of open-access papers
Resource: https://rummagene.com/

Labelled down (1405):
TRAPPC12, PPFIA3, CDK3, FAM86B1, MKNK1, FCHO1, CBLN2, CSNK2B, INTS11, KCNAB2, RGS3, ZSCAN18, NDUFAF5, RAP1BL, RABGEF1, ZBBX, BCKDHA, ATP5MC1, ARPP21, GALNTL5, CLDN10, PGAM4, PHF24, EML2, REPS1,
PRR13, DCAF6, GABRA1, CST3, COX7C, PILRB, F8A1, ZGLP1, MAPK15, EEF1A2, KRT5, SMN1, CLASRP, KIF12, PITPNM3, FDX2, GABRB2, TUBA4A, PLAGL1, CORO6, RPL26L1, ZNF280D, CRH, PNMA3, KRT13,
PPFIA2, MYT1L, CCNO, MRNIP, LRCH4, A1BG, PTPN5, UGP2, DLGAP2, KIF17, GLRX, RGS11, RAB11FIP4, DNM1, SLC6A17, NDST2, PPIP5K1, ICA1, RPL14, TBC1D7, PGA4, RPL34, PRRG3, PDE2A, COL26A1,
ANKS1B, RASGRF2, ASS1, ANXA3, RELL2, CMC1, MAP1LC3A, SULT1A4, CIDEA, GTF2H4, TMED3, CCDC136, INO80B, NCS1, CDK11B, MAPK13, FXYD1, CERCAM, GNG13, ANKHD1, TOP3B, KRT222, TGFBR3L, ICAM5, CALY,
RAB4B, SARNP, CDRT4, TOMM6, RGS4, PRKCZ, PLD3, DIABLO, SYT1, LAMA5, RBFOX3, MAP3K10, PGA3, RBP1, DBNDD2, GAK, ICAM2, LHX6, RANBP2, MZT2A, CYB5D1, MBOAT7, C2CD2L, PDCD6, SSU72,
CCK, PCSK7, MPV17, TRIM50, MACF1, FAM163B, ANAPC5, SPINT2, SLC39A4, CPT1B, GABRD, APLP1, STAT6, TAF10, LENG8, ATP2B3, CPLX1, DBNDD1, CNTNAP3, MXRA7, GTF2H2C_2, LGI1, STMN1, PCP4, SYNGR1,
GLT1D1, REX1BD, PACSIN1, TMEM191C, ABCB6, CHRD, LRTM2, AHI1, MICAL2, PGAM2, PLCH2, CDK11A, PTGES3L-AARSD1, RASGRF1, BOLA2B, SMN2, MAP3K12, METTL22, RPS10, KCNC1, SLC27A3, TCEA2, SLIRP, HDDC2, ARHGEF18,
GPI, LRRC24, FAM219B, GRB14, SLC67A1, VAMP1, GUK1, PRH1, RPL38, PLLP, NOMO3, GNAS, ABCG4, ST8SIA3, PVALB, DCTN1, LYPD6B, PHYHIP, ARHGAP44, ADCY3, ABCA5, SYP, ANKRD24, SLC30A3, HPCAL1,
RASGEF1A, PRSS3P2, CDH9, GPHRA, PLIN5, RNF207, PKDCC, TPD52L1, HID1, CNGB1, KCNC4, MIA2, BRI3, ALKBH6, ATRIP, NME1-NME2, NGEF, SEMA4D, CENPS, GCHFR, GIT2, SLC26A8, KCNT1, PPP1R12C, GLS2,
RPL36A, STRCP1, MAPRE3, MAP6, STK24, SSBP4, BDH1, RDH13, IQSEC3, NDRG2, ZNG1F, KRT1, CBX7, ST6GALNAC6, RBPMS, LRRC37A, ABCC8, MLXIPL, DNAAF19, SYTL2, RAPGEFL1, CACNA1I, LGI4, SNCB, SAMD4B,
MAPK12, NPM2, MAST1, SORBS2, RPS15, BRF1, CTAGE1, ISY1-RAB43, SPEF2, NRG4, CPNE6, SERP2, SLC25A22, NDUFA13, LGALS8, NRN1, IRF9, TAGLN3, STARD5, GNB3, DMRTC1B, VSTM2L, BOLA2, ZNG1A, ZNF365,
GALNT17, ATP6V0C, COL16A1, PRB1, STAT4, SELENOW, NTPCR, GABARAPL3, ITIH4, OBSCN, HBA2, ITPR1, PIK3R2, SH2D5, NDUFA11, JMJD7, MATK, NDUFA9, INPP5J, RPH3A, PKD1, CAPN10, HAUS7, NEIL1, HSPH1,
SMG9, ACAD11, ZSWIM8, WFDC1, SLC25A45, PIN1, KCNMA1, CSAD, MOK, GTF2I, STX1A, EPHB6, CAPRIN2, SRP19, STX1B, ATG9B, AGAP1, SNURF, ETFB, ATP5IF1, MUSTN1, ATP5F1A, OAZ1, TRPV6, NECAB2,
THOC3, ODF2L, EPN1, CCNDBP1, TNFRSF25, AS3MT, FKBP1B, DENND3, VWA7, EEF2KMT, CMC2, THY1, EVL, AGAP3, PRRT1, ZFYVE28, CAPN3, GALT, CTAGE4, EPHX4, BCAS1, RTBDN, FABP3, RPS7, NUDT14,
GALNT9, PNMT, OGDHL, MCRIP2, RNASEK, CFC1, TOGARAM2, DRC11, KCNIP4, PAK6, MMP23B, CELF6, FARP1, NDRG4, CD22, AMY2A, CSRP1, PSMA2, RIMS1, ARPC5L, CABYR, WSCD2, NLRP1, FBXL16, SELENOM,
CERS5, NME2P1, FRMPD2, AP3B2, SNCG, BTNL9, BAIAP2, CKM, MICOS10-NBL1, EMC6, FAAP20, PDLIM7, PPP1R16A, PLEKHA1, NAGPA, PPP2R2B, HOPX, SLC38A11, DOCK9, SCN1B, CXCR5, NPY1R, CLEC2L, COL7A1, ADAM11,
NOXO1, TUNAR, CNTNAP3C, LIN37, POLR2I, SERF1A, RAPGEF3, MSANTD3-TMEFF1, GIMAP5, IPPK, SMIM10, MYCBP2, ZFR2, SRXN1, TYRO3, POLR2F, WDR13, TMEM134, CA11, ATP6V0D1, VTI1B, TNNT1, NME7, CPLX3, LRRC7,
CAMKV, TESPA1, ZNF771, SLC6A15, ADCY1, RIMBP2, BORCS8, CNPY2, CSH2, FABP5, WNT10B, CKMT1A, AGAP2, MBP, RPS23, NDUFA3, PASK, LUC7L, VWA3A, ATP5F1D, SENP3, KLHL29, ASPDH, RPL21, IFI27,
CAMK1G, PALM, SYCE1, CENATAC, CCZ1B, NAPA, SYT13, CYB5R2, PTK2B, TUBB3, MYO15A, TMEM266, RIMS3, TREX1, RPRML, CYB561, TTC21A, NDUFV2, MRPL33, CCPG1, SERPINF1, MRPL23, ADAM33, NDUFB2, WBP1,
EGFL8, TNNT2, NPAS1, FXYD7, LDB2, YPEL4, AMY2B, TBCD, SYNE1, PTGDS, ZNG1B, GABRA2, KCNH3, MRPS18C, TIMP3, PDXP, ZNF692, RFPL2, CYP2C9, EEF1G, CFC1B, DYRK4, ADCY4, MAZ, TIAM2,
NEURL1, DNAJC5G, SPSB3, NQO2, IFI27L2, DPH1, FBXW7, PFDN5, BCL11A, NDRG1, PCSK1N, CTXN3, DEFA5, PHKG2, OLFM3, BLOC1S1, MRPL46, IAH1, PRKAR1B, GSTO2, SPIRE2, TPM1, FBXO44, ISCU, EML6,
CACNA1A, RAB15, PAK1, TUBA1B, LTC4S, SNAP25, ANKRD29, ATP5MF, CHD5, EIF4E1B, PDE4C, LHX2, ZDHHC23, NDUFA10, MAPK10, GP1BB, GNB5, RASA4, DRG2, HOOK2, ARMH1, PYURF, THOP1, SNX32, KIAA0408,
WNK2, RUSC1, SCRT1, WDR73, FAM86B2, PNCK, CNN1, LYNX1, L3MBTL1, UCHL1, MZT2B, SMIM11, OPN3, RAB40AL, HBA1, IDH3A, RAP1B, CCZ1, DHRS11, NNAT, FBXO41, SULT1A1, STK25, CACNG3, CFAP221,
PCNX2, RGS14, LYSMD4, NPAS2, DES, BOLA3, COMMD3-BMI1, GLB1L3, MRPS24, FLRT2, NACA, DNAJC25-GNG10, SERGEF, LRRC37A2, UPK3BL1, COX6A1, RASD2, CNBD2, ANK3, TNFRSF14, GDF1, PRMT8, PNMA8B, RASAL1, CRABP1,
ROBO3, MROH1, PRRT2, ACTR3B, HS6ST3, NFATC4, KCNA1, FBXO16, CARTPT, POP4, PDZD7, RPUSD3, ADAP1, SPEG, NME2, TTC7B, FMNL1, HAGHL, C4B_2, RAB24, POLR2J, KCNN1, SULT4A1, PRH2, C1QTNF5,
MGST1, PGAM1, AK5, SPTAN1, RBM34, CYP2C19, SRRM4, EIF3C, COX7A1, MT-ATP8, ADORA2A, SLC7A10, NDUFS7, CDK10, RBM4, SYNGR3, CHRM1, KALRN, P2RX5, HAPLN4, HECTD4, CNTNAP3B, PRR5, EMX1, GLUL,
CRYM, PLK2, SLC27A5, ALS2CL, PRCD, DLX1, CA7, R3HDM1, STRC, RAB40B, CYP46A1, FRMPD2B, ABTB1, OVCA2, RFPL4A, CYP51A1, CAMK2A, MICALL2, KCNJ4, PPL, CACNB3, AP1G2, ABCA7, RHOT2, TUBA8,
RUNDC3A, TXNDC5, F8A3, ILK, TRANK1, ATXN3, CTXN1, RARRES2, PHLDB1, MEIS3P2, KLC2, ZBTB9, RIMS2, FGF17, NAA10, COQ6, CCDC57, MYO15B, BAIAP3, MEMO1, KLK7, XAF1, COPS9, RAP1GAP, DGKZ,
SLC12A5, NEFL, SCHIP1, PLEKHH1, TRIM3, KRTCAP2, C4A, AMY1C, RTEL1, SNPH, SMIM12, TCEAL5, CFAP46, CIBAR1, GARNL3, WIF1, BMI1, S100A13, NIPAL2, NEFM, FAM228B, TFR2, ANKRD39, SLX1A, COL24A1,
SARS2, VILL, TCERG1L, CSHL1, S100A1, DNAAF1, JPH3, FAHD2B, STRBP, ART3, U2AF1L4, KCNC2, MEIS3, SLCO4A1, RPL13, CPNE4, CCNA1, GJB6, AACS, LGI3, LIN7B, ZNF410, PRB4, PLSCR3, RSPO2,
CHN1, IFT20, CFAP74, MLIP, DLGAP3, TSTD1, LPCAT4, CPT1C, PDIA2, PSMA4, NGRN, NEUROD2, EGFL7, ATP5MC3, TPT1P8, EPHA10, VEGFA, TMEM191B, MDP1, OLFM1, YBX2, MRPL38, NAIP, ZDHHC11B, SCLY,
WFDC2, DNLZ, RTN2, CTAGE6, SGSM2, POLN, LMO7, RABL2A, MYH11, PRMT7, RPL17, ATAD3C, JAG2, MT1X, DNAJC7, TPM3, TUBB2A, TRIM17, CFAP119, MRPL53, GTF2H2, NEDD8, SDHC, LCN12, TM2D3,
TTC39A, RHBDL1, ATP5PD, ITPKA, HSPA1A, TEDC1, RASGRP2, SLC6A12, FABP5P3, CAMKK1, POLR2J3, KCNG1, RNPS1, FAM47E-STBD1, ATF7IP2, SRSF5, DDX47, SSTR3, VIP, NDUFB8, ATP5PO, ACYP1, CRACDL, DDX25, BRSK1,
NAALAD2, GLS, LMTK1, GDA, MROH7, AK1, RASA4B, CCKBR, MYO19, HERC1, CELF5, TTC4, ANKRD34A, ATP5MK, RPS6KL1, IKBKG, LY6H, LTO1, RABL6, RNF220, FGF13, RFPL3, AMY1B, SLC31A2, POPDC3,
TMEM130, PCBP2, TNXA, PDK2, ASPSCR1, MOBP, RALYL, ZFTRAF1, CSH1, CCDC180, UQCRB, YPEL3, DISP2, CTAGE15, CALML4, PINK1, CHKB, GATB, MYOM2, ACY1, MTLN, LCN15, LY6E, ECHDC2, HTR5A,
CAMKK2, SULT1A3, NARF, MYH7B, IFI27L1, ABHD16A, TTLL3, CKB, TRPM2, SOX10, GPHRB, GPS2, BCO2, MAN2C1, KCNV1, MATR3, COX6C, ZNG1E, SLC6A13, TOMM5, SPNS1, SLC25A3, VWA5B2, SLC13A5, MYL7,
MGST3, PRTN3, PTPRR, ICOSLG, RFPL1, SYT5, ATP5MJ, SPON2, CASKIN1, DDX39B, TMEM86B, TAF1D, RBFOX1, PGA5, LRRC37A3, SPACA6, F8A2, MAPK8IP2, PCDH8, FAM204A, GTF2H2C, NDUFB1, DNAJB6, PWP2, UROS,
KLC1, FGF22, SPTBN4, TBR1, CES4A, CATSPER2, CCM2, CENPV, HHATL, ST6GALNAC5, MAPK8IP3, CYP2E1, RPL18A, DEXI, UNC5A, JMJD7-PLA2G4B, SLC8A2, FTH1, SH3GL3, ZDHHC11, KREMEN1, BBLN, NOMO1, LYRM9, PSMD9,
SLC60A1, RIN1, RPS29, MYL2, ATXN2, CBLN4, SMYD3, NEFH, GNG3, FLII, MPPED1, RPL26, NGB, TTC9B, SV2B, KIRREL3, GATD3, TOM1L1, ACTA1, PDE6B, TMEM74B, GSTM1, HGS, OSBPL1A, TRIM54,
SPTB, FAHD2A, PHF11, DNAJA4, ALDH1A3, RIIAD1, POLE, GRIN1, CREG2, GPR22, PSMC1, RAP1GAP2, PTPRN, NOMO2, TMEM179, RYR2, CCDC159, CAMK1, KIF5A, SERF2, GRM2, MDH1, C1QTNF4, CPNE7, NPTX1,
BUB1B-PAK6, NRG1, STUB1, SNRPN, HSPA1B, PCP4L1, RAB26, CTAGE8, WDR90, RBM24, ANKRD37, INF2, SYNPO, CCDC92, BBS1, SDR39U1, CIT, SRRM3, PDLIM2, TMEM151B, DBP, DST, NECAB1, NEUROD6, BRSK2,
VSNL1, PLXDC1, AARSD1, B4GALNT1, PRSS3, KIFC2, ROGDI, ZNF23, SHANK3, GSTM5, ATP6V1H, POLR1D, TPGS1, SPTBN2, HPCAL4, SEM1, AHNAK2, SMIM10L2A, KCNK1, COL9A3, EXTL1, MGLL, CPNE9, MSTO1, CMC4,
AMY1A, TECR, NDUFS8, RTN4RL1, NDEL1, MRPL22, NBEAL2, SYNPR, ZNHIT3, KCNK9, FAM156A, GRIP2, ANKHD1-EIF4EBP3, CABP1, NDUFA7, FHL2, SERPINI1, DYNC1I1, GABARAP, CERS1, ANKRD13D, ZNRF3, GDPD5, ATAD3A, RPS24,
PTER, SMIM24, OCIAD2, LRRFIP1, RBP4, CTAGE9, IFI30, RABL2B, CDK18, DLG2, PPFIA4, TPBG, PABPC1L2B, RPL27A, CLK3, CUL9, CARS2, UPP1, TARBP1, PRKCG, DNAH9, FBXO9, PLA2G4C, PPP1R13B, SEC31B,
FPGT-TNNI3K, GSTM2, ELOC, LIME1, KIAA0930, LAT, RFPL4AL1, ATP6V0A1, HDAC10, GH2, MAL2, CRIP2, YJEFN3, SNX15, CFAP410, RTN4R, MTG1, FBXO2, SEC16B, RNPC3, DMRTC1, EIF3CL, NBL1, PSMG4, PPP1R16B,
ARHGDIG, CNNM1, PRB2, PICK1, ANXA11, SH3GLB2, UBR4, DDN, CLU, TPT1, DMTN, DDX24, CELF4, ITGA2B, TRAPPC5, SRRM2, ACOT7, CRIP1, MT3, CPLX2, STPG1, STXBP1, PRODH, ST8SIA5, L1CAM,
NEDD4L, NAA11, ESYT3, SOWAHA, DGCR6L, ATOX1, DGKA, GPR146, ZMAT4, UBAP1L, GH1, RCAN2, ARL6IP4, AZI2, FAM187A, COX20, GABARAPL1, SULT1A2, PLA2G4B, ABLIM2, MIB2, TRMU, FAM156B, FAM131A, ABHD12B,
TRIM7, ITGAE, ARHGEF4, OGFOD2, CENPS-CORT, SYT7, PRKCB, RERG, GABRA5, ZNF385B, SGSM3, ATAD3B, EGR4, NELL2, FBXL2, GET4, ALDH2, LYNX1-SLURP2, MCF2L, P4HTM, SIGIRR, PAH, CAMK2B, PCLO, PRPF40B,
LMO3, CCNK, DNAJC25, ZFYVE21, DTNB, MTUS2, MPPE1, MTCP1, FBLN7, SMIM10L2B, SYT12, DUS1L, MMP17, TCEAL3, TUT4, CHGA, EGLN2, MCTP1, FAM47E, OPALIN, DYNLL1, RBM5, RNF212, ZFPL1, SLC6A7,
MFRP, CAPNS1, NDUFA5, TESC, CAMTA2, SLX1B, DGCR6, PTRH1, JAKMIP1, NOL12, CKMT1B, SFI1, RPL31, EIF4A1, KCNK4, SHANK1, PTPN3, NCALD, MEIS3P1, HAGH, PIGL, TAC3, PNKD, TMEFF1, PRSS2,
FTCD, CBS, TNXB, TEX29, CYP2C18, POLR2J2, ABCA2, LMO4, BEGAIN, BEAN1, BSCL2, LINC02210-CRHR1, RPL37AP8, NRXN3, HSPB3, SOHLH1, RPL39, PDE4DIP, DOC2A, B3GAT1, MT2A, CALM3, CDKN2D, PRSS1, RPS15A,
FUNDC2, CDH8, RAB37, PPP2R2C, FABP6, STRADA, GPR61, CYB5A, NR4A1, PSD, SFTPC, PPIA, SH3BP5, LYPD8, BICDL1, KLHDC9, SNCA, PARP6, AKT2, CCNL2, PLEKHG5, RAB40A, CFB, FADS3, FLCN,
STAC2, ISY1, WDR27, RAD51C, PDE1B, ABHD17A, VIPR1, PANX2, PAM16, ACAP3, TXNL4A, SMYD2, CACNA1B, RPP21, NMRK1, KCNS1, DMKN, XBP1, PPP1R1B, HS3ST4, MAP7D2, ABCB9, TSPYL2, UBB, ADCYAP1,
THNSL2, RTN1, C4B, SMAD2, DYNLRB1, NRGN, SERF1B, RSRP1, ALDOA, B3GNT4, CADPS, LRRC37B, STOML1, CAMK2N1, ZNF638, ABCC12, PITPNM1, PPM1J, ZNG1C, TPGS2, MICAL3, SLC17A7, RPL28, ADAMTS10, NTAN1,
CALB2, UNC13C, PRB3, COX4I1, PSMA6, CACNB1, DLG4, PI4KA, CRHR1, CARMIL2, ADGRB2, CPEB1, CXCL14, CRELD1, NCDN, RXFP1, RHOF, RAPGEF4, FAM241B, EEF1D, SPG7, ASB2, RAB3A, LDHA, ACTN1,
NADSYN1, RYR3, MIF, FBXO17, ACADVL, PNPLA7, NPEPL1, SYN2, TEN1, PPP1R3E, AIFM3, MGAT5B, CARD19, CALM2, KRT17, CHCHD10, ITGB1BP1, CYFIP2, HSF4, RPL37A, HPCA, TNNI3K, SYN1, STMN2, U2AF1,
TSPOAP1, CDKL1, RPL37, SKP1, KCTD1

Study: PMC10183247
